GO term: proteasome storage granule
Species: Macaca mulatta
Database: Gene Ontology annotations
Description: An aggregation of proteasome core protease (CP) and regulatory particle (RP) complexes that localizes in the cytoplasm as dot-like structures when cells are in a quiescent state.
Identifier: GO:0034515
Parent terms: is a intracellular membraneless organelle; part of cytoplasm
Aspect: cellular component
Evidence codes: IBA biological aspect of ancestor; IEA electronic annotation

Genes annotated directly (2):
- PSMD1 (proteasome 26S subunit, non-ATPase 1): located in, IEA | is active in, IBA
- PSMD2 (proteasome 26S subunit ubiquitin receptor, non-ATPase 2): located in, IEA | is active in, IBA
